Organism: Homo sapiens
Source: CellMarker 2.0
Tissue: Urine
Condition: normal

Marker genes (1):
- C1Q : experiment (PMID 33531352)

Cell type: Macrophage, Urine
Cell Ontology: CL:0000235
Papers: Urinary Single-Cell Profiling Captures the Cellular Diversity of the Kidney. Journal of the American Society of Nephrology : JASN 2021 (PMID 33531352)
